OLIG3 (oligodendrocyte transcription factor 3)
Homo sapiens, ChEA3 tissue library, other lower GI

Content: genes co-expressed with the factor in samples of this tissue

Co-expressed genes (300):
PSMA8, SCCPDH, RP11-536C10.14, MTND1P4, AC092106.1, RP11-799D4.1, PSMD10P3, RP11-747H12.4, HNRNPLP1, OTOS, RP11-382N13.3, POLR3GP2, FDPSP5, MBOAT4, HNRNPKP2, RBMY2FP, TOX4P1, HNRNPKP1, IDO1, GADD45A, PCNPP5, ADRA2A, UQCRBP1, SLC15A4, CTA-268H5.9,
C12orf75, DEPTOR, C2CD4A, ATP6V1A, MTCYBP3, MTF1, RP11-58A11.2, SLC6A2, RP11-537I16.2, RP4-593M8.1, AIMP1, TMEM252, SEPTIN4, GRAMD1C, RAB11A, SLC1A1, HAL, GGTLC3, HNMT, ERN1, GGT3P, PSAT1P3, JPT2, SPATA8, IDO2,
RP11-274B18.3, SETP16, RP11-68D16.2, SLC10A6, HMGB1P37, H3P16, CNN2P10, RP11-578F21.9, RP11-8J9.5, LRATD2, PAIP2B, PAPLN, DNER, PFN1P1, KLRC4, LEPROT, PAEP, RP11-433O3.1, COMP, CXCL14, GPX3, RP11-83J16.1, AGPAT5, ARFGAP3, SLC7A2,
B4GALNT3, AVIL, CLDN10, PAX8, MGST1, RP11-378J18.6, HABP2, C6orf141, TPI1P3, GZMA, GGT2P, SLC22A5, KRT18P21, KIR3DL1, RPL17P22, RP11-182N22.7, RPL23AP59, SYTL3, RP11-747H7.1, AC104634.3, PHYHIPL, THBD, FOXN1, PLSCR2, CTD-2045M21.1,
PCDH17, MITF, AOX1, FAM149A, ZDHHC18, KRT18P26, MAP3K5, RP11-3K24.1, ANKRD55, TGM7, DDX52, RP3-395C13.1, KIR2DL4, PPP1R3G, LIF, RP3-453I5.2, SRD5A3, RP1-22N22.1, FHDC1, IGHV3-57, HAP1, RP11-420B22.2, CA12, RP11-281O15.5, ABCC3,
RP11-314A20.1, FAR1P1, ID4, RHOV, RHPN2, KIF12, SLC44A1, PERM1, RETREG1, RP11-1029F8.1, SDC4, TTC39A, CD55, PPP2R5A, EIF4E3, KRT8P35, AC019050.1, GAPDHP48, KLHL3, LEPR, ATP2C2, BLOC1S5, TMEM165, C1GALT1P2, TCN1,
EN2, AOX3P, TRDJ2, RP5-849H19.2, CH507-9B2.9, RP11-591L14.1, HNF1B, GPR26, RP4-791C19.1, AC080125.1, CDYL2, GOLGA6L17P, TBCK, KIR2DP1, MLPH, GABARAPL1, FICD, TGFB2, SLC6A6, FAM181A, ZDHHC13, ADGRF1, WNT7B, REEP5, RPSAP64,
RPL37P15, RP11-307I14.2, FAHD2P1, TMEM50A, CATSPERB, AC005086.1, PTPRR, SLC3A1, DEGS1, RP11-1223D19.1, RAD54L2, CTD-2015B23.2, ADAMTS6, ANXA4, TPI1P4, KB-1592A4.16, HNRNPA3P9, CYB5B, NOSTRIN, IRX3, GALNT13, RPL19P11, RP11-435F17.3, BANF1P1, IGFBP7,
TTC9, HMGB1P48, RP11-490K7.1, RPL27AP5, PHAF1, SERBP1P5, ROPN1B, GNLY, ACTL9, MBD2, IVNS1ABP, SINHCAF, HNRNPA1P15, RP11-98L5.4, GTSF1, MET, C10orf88, LDHA, DEFB124, TMPRSS13, CHTF8P1, AC108938.5, EOMES, CRYM, GBP2,
CTD-2207O23.12, ADGRF4, AMY1A, AL353662.1, FASLG, INHBB, GABRQ, RP11-692N5.2, TMPRSS4, THSD7A, KLF6, SLC6A12, RP11-400G3.3, AC008280.3, IL2RB, RP11-332O19.2, RAB21, C2CD4B, IL6ST, FOSL2, CLEC4E, RP11-1099M24.8, SLC18A2, KRT26, LIM2,
MYL6P2, TMEM87A, GPAT4, VSIG8, PRSS22, PLAAT3, AC023491.2, RPL21P11, TRGV6, ITGAD, TMEM163, RP11-302F12.1, CDC20P1, DLGAP1, RP11-963H1.1, MYL6P3, PKDCC, DNAJB9, TBC1D10A, SESTD1, UQCRHP4, ARG2, BCL6, RP11-382J24.2, EDNRB,
GRAMD2B, C22orf31, SP7, AC092566.1, FXYD2, MRPS2, SRRD, KCNK1, FILIP1, ERP27, CARNS1, POLR3GP1, RP11-40A7.2, AC005077.14, RP11-766H1.1, H2AC6, DYSF, SLC30A2, CRISP2, EIF3KP1, RNF144B, NABP1, SPINK2, KRCC1, RORC
